Organism: Homo sapiens
Source: Enrichr library Rummagene transcription factors
Set type: gene sets mined from supplementary tables of open-access papers
Resource: https://rummagene.com/

Genes (700):
CDCA4, SPDL1, BAMBI, RELT, NDN, SREK1IP1, RNF141, C2CD2, LONRF1, MTCL2, SOCS6, HSF2, MCMBP, DENND10, KDM8, PHLPP2, LPXN, PLEKHB2, RESF1, DGKE, TOP2B, NT5C3B, TSC22D1, ARL2BP, MLH3,
KIAA1549, STRIP2, ZC3H18, SLC25A16, THAP3, TESK1, GAS6, IRX2, FAM227B, TMEM179, HLA-DMA, CEBPA, TYW1, ACOX2, ZFX, MFSD11, ENTREP3, PTS, SLC36A4, PXK, TMOD2, TENT4A, ZYG11B, ZNF358, FMO5,
JUN, VPS4A, IL20RA, ZNF704, OXSM, CTDSPL2, BFSP1, KCNQ4, CCNQ, RHNO1, AUNIP, MAVS, RBPMS2, NPTX2, RILPL1, MNX1, MSMO1, BTC, KIF20A, ZNF319, SP100, IFT54, SKIDA1, TP53INP1, FCHSD2,
NPC1, PTPN9, B3GLCT, TNFRSF18, LPGAT1, MFSD2A, ICMT, TNFRSF11A, JOSD1, DOCK7, LYNX1, ATP11B, CABLES2, PKNOX2, LYNX1-SLURP2, APPL1, BLVRA, HDGFL3, COCH, TMEM8B, MMP11, CENPA, FOXM1, PIGZ, PELI3,
FBLN1, RPIA, RSPH14, KDM5B, SPATA1, TMPO, KIF11, CCP110, FOXJ2, AK3, RAB36, APBA2, CORO2A, CXCL16, PARN, SIGMAR1, DDIT3, GRK6, DIPK1B, GTSE1, RAB11FIP2, OTUD1, CEP19, ANKRD13B, CPLANE1,
LRP5, MARVELD1, HAGH, SNRPA1, INSR, SEMA4D, ARAP3, ZNF418, KLHL27, PARP9, KIF23, CTNNBIP1, LIG3, TMEM214, ZNF174, MED30, RDH14, CDKN2D, TICRR, GAREM2, PAQR4, TXNDC12, GLTPD2, MXD3, GPR156,
UNG, ADCY3, PRKAR2B, B4GALT6, CKAP2, TUBG1, SCCPDH, PRIMPOL, ABTB1, GAN, PDIA4, KLHL42, FTH1, NEIL3, MALSU1, PPP1R3F, ESPL1, PHF7, TNFRSF10B, GPR180, EPOP, STAT5B, MSX1, TEAD1, ATXN1,
ASAP2, RBL1, GPR27, PPP2R5B, PARD3B, AP3M2, NFYB, CEP112, PRRG4, PEX7, TBXA2R, FANCA, ECHDC3, AKAP7, MAGEE1, BRCA1, NCAPH, KIAA0825, ZFYVE9, CORO1A, PUS10, GNAZ, PLK4, FKBP9, GOLM2,
FBXW4, RMDN2, CDCA3, CHAF1B, APOLD1, ZNF362, SESTD1, TNFAIP3, CYFIP2, XPA, OGFR, GAS2L1, PDE12, DNAJB9, CLYBL, CPEB3, IRF2, UNC119, TWSG1, PLK3, ZNF354C, YBEY, LRRC41, TNS2, DYNC2I1,
ELOVL6, RPP40, PPP1R9A, CTSO, MND1, RAPGEF1, CPD, SELENON, PBX3, FAM32A, TRIB1, CBFB, CEP78, TMEM117, CNOT6L, KCNG1, CCDC177, ACADSB, PPP1R3E, PCGF5, BAD, HROB, ORC6, TNFRSF10D, RAD51,
E2F1, LIPT2, MATCAP2, CTSZ, PEX10, NAA60, ST3GAL1, TCTN2, ACTRT3, PYGO1, ARHGEF4, ARC, SIMC1, KNL1, OSBPL5, CDC27, SIX2, LTBP1, CDCA7, SP140L, HEY1, PPP4R1, BRME1, MAML1, TYSND1,
HIRIP3, SEMA3F, GSC, CKAP5, SACK1D, TNFRSF10C, HMX1, ZC3H7B, CDPF1, BRIP1, ZNRF2, SF3B1, TACC3, DENND1B, HNF4G, CHST14, BLM, FZD6, ZNF639, CFAP184, NMNAT3, SOX6, PKDCC, MAP4K4, PLEKHO1,
KLHL5, SHLD1, BRI3BP, TEDC2, SGCB, ANO6, HOXC4, HSPA12A, LPCAT1, SFT2D2, ELF3, SCARF1, TCOF1, MAPT, SBK1, LYRM9, RAI14, MAPK9, KCNQ2, ZDHHC13, ADCY7, MORC4, CARS2, SNX24, POGLUT2,
AMZ2, UBE2S, ITPRIPL2, AURKB, ALX4, EXOC5, B4GALT5, IDNK, DUSP1, LMNTD2, PEDS1-UBE2V1, BIVM, RAB30, CITED4, NSD2, HOXA6, ADGRV1, SACK1F, NPAS2, ALDH5A1, NUSAP1, FOXD2, MTERF3, POLQ, TMEM229B,
SERAC1, FAM53A, RPS29, ZXDB, SKP2, ZNF511, TLCD4, KLHL24, RIPK4, H6PD, TEAD3, ERO1B, MOCOS, GINS2, MID2, EIF2AK2, WDR76, KIF24, KDM3B, SLC6A9, ST3GAL4, ANKRD16, SH3GLB2, TCAF1, MAP3K20,
NEMP2, DENND10P1, CEP135, VWA1, CCDC34, ADCK2, TMEM98, DCAF13, DUSP7, SNX9, BACE1, E2F7, SQSTM1, HDAC11, EEF1AKMT1, TMEM170B, DONSON, LZTS1, TTC8, PDCD7, GADD45A, DIAPH3, F2R, GRAMD1A, IAH1,
NPTXR, AMER1, ABHD15, MESP1, CSF1, CHTF18, WNT7B, ZNF318, SHCBP1, KIFC1, BMAL2, TCP11L1, PHTF1, MOB1A, ZFYVE28, ZNF277, CELSR2, SLC35D1, INPP5E, PHF10, IFFO2, QSER1, MSANTD3, MRPL45, NNT,
PARD3, CAPN15, PFKFB2, FAM169A, HMGCS1, ZNF236, AP5B1, LATS2, CRYL1, MTERF2, ZNF25, KAZALD1, SRR, SMAD6, MSH5, PDE6D, LRP11, CKAP2L, ZMYND11, R3HDM2, NSMCE3, CRLF3, STK24, OGFRL1, ZKSCAN8,
XRCC2, TCTN1, MDK, PTGFRN, TBKBP1, LIG4, EME1, CCNA2, RAVER2, H2BC5, KCNAB2, PDX1, CMTM4, ADPRM, LONRF2, CRTC3, SIRPA, LARP6, UNC79, FANCG, EN2, CENPE, ELMOD3, ICA1L, LRRC45,
NCAPG, RFXAP, ME2, MYH10, ACD, BRCA2, PKN3, KRABD5, SGPL1, TXNRD3, TRAPPC14, RGS12, FSCN2, AKIP1, HACE1, PIM1, CTSL, HOXA4, THAP7, TSHZ1, RECQL4, CPAP, FAM219A, ANKRD52, KRCC1,
ZXDA, MAD2L1, AGBL3, ANKS6, CIDEB, AXIN1, PTBP3, P3H1, CCDC136, DOCK4, KCNQ1, EID2B, ME1, S1PR3, CENPP, CENPF, H1-4, SLC45A3, NRF1, FBXO44, TMEM121, FBXO5, NCK2, RANBP2, CD276,
H2AX, SDCCAG8, ZNF32, ARNT2, EVC, SLC49A4, RAD54B, DLAT, NAGA, SSH1, GPR161, CHST3, CCDC9B, ODAM, CUL1, IL17D, EIF2AK4, TRNP1, MAP3K21, PRELID3A, NEDD1, SERPINB8, AKT1, YEATS4, ABCB10,
SAMD11, LMNB1, KIF14, CCSAP, TMEM88, NT5M, PEDS1, ULK2, NEURL1B, PPAN-P2RY11, KLHDC9, KIAA0753, MEX3D, DYNLT2B, FANCD2, BEND7, UBAC1, LIMS1, KLHL22, PCNX1, DMTN, TRIP13, POLA2, TOR3A, ACOT7,
TTC12, LEMD2, SLC37A1, ARHGAP33, TPX2, KATNBL1, AMFR, FAXC, MX1, SLC35E4, IRF7, MKI67, PPP2R3B, ZNF275, CCDC92, SMAD4, RNF208, KIF18B, INPP5F, MAN2A2, KAT6A, SAPCD2, LMF2, SPINDOC, BUB1,
PPAN, GNB1L, MTDH, TYW1B, HOXA3, DDX60, POLE, PLK2, RNF8, MAP4K1, BRD7, PRNP, BAG3, LOXL1, NSMAF, CTNNAL1, MCM3, IRF5, SLC16A14, CMPK2, TAF13, EEA1, SOCS7, HGSNAT, FZD8,
TTC16, CDC20, WNK2, OAT, NUAK1, USP28, DIS3L, GREB1L, NEK4, PHF2, ZDHHC20, ARHGAP21, CBLN3, HDAC4, ENO4, DVL3, SMO, MDGA1, WDR37, TANGO2, JARID2, HSPG2, FEV, EPHB3, SMAD3,
TIGD5, TUSC1, NIPSNAP2, ITPKA, FADS1, RAB11FIP3, VAX1, GPR157, ZNF618, MYH9, CEP250, CRTAP, CD59, MANEAL, CCSER2, RNF167, CHAC1, BPNT2, FAM89A, MAJIN, TNFRSF10A, ATP6V1E2, YPEL1, SP140, INVS,
GPD2, SLC30A1, EXT2, SP5, CTSV, DEPDC1, UBXN2A, RSPH1, ZNF641, LRP3, SLAIN1, STX17, ANKRD65, ADGRA3, ATAD5, C1S, FAM120C, MBOAT1, MVB12B, OSCP1, STIM1, ZFP82, MX2, TRIM47, FBXO6

Gene list: PMC5848610-supp Gr.228809.117 Supplemental Table S4.xlsx-Table S4D-Supplemental Table S4D List Of Differentially Expressed Genes Upon siZFX With Promoters Bound By ZFX In C42B ZFX
Study: PMC5848610
